Organism: Homo sapiens
Source: Enrichr library Cancer Cell Line Encyclopedia
Set type: genes highly expressed in a cancer cell line relative to other lines
Resource: https://portals.broadinstitute.org/ccle/home

Genes (111):
- ACOT11 (acyl-CoA thioesterase 11)
- ADAM3A (ADAM metallopeptidase domain 3A (pseudogene))
- ADGRF4 (adhesion G protein-coupled receptor F4)
- AGBL3 (AGBL carboxypeptidase 3)
- ALKBH5 (alkB homolog 5, RNA demethylase)
- ARHGAP23 (Rho GTPase activating protein 23)
- B9D1 (B9 domain containing 1)
- BCAS1 (brain enriched myelin associated protein 1)
- BHLHE23 (basic helix-loop-helix family member e23)
- BTBD16 (BTB domain containing 16)
- C1QTNF6 (C1q and TNF related 6)
- CAPNS2 (calpain small subunit 2)
- CAPS (calcyphosine)
- CCDC7 (coiled-coil domain containing 7)
- CLCA4 (chloride channel accessory 4)
- CPZ (carboxypeptidase Z)
- CST8 (cystatin 8)
- CYP11A1 (cytochrome P450 family 11 subfamily A member 1)
- CYP27C1 (cytochrome P450 family 27 subfamily C member 1)
- DHRS9 (dehydrogenase/reductase 9)
- DMBX1 (diencephalon/mesencephalon homeobox 1)
- DMP1 (dentin matrix acidic phosphoprotein 1)
- DRG2 (developmentally regulated GTP binding protein 2)
- DTNB (dystrobrevin beta)
- DUOX1 (dual oxidase 1)
- DUSP9 (dual specificity phosphatase 9)
- EDARADD (EDAR associated via death domain)
- EPHB6 (EPH receptor B6)
- FABP4 (fatty acid binding protein 4)
- FAM181B (family with sequence similarity 181 member B)
- FCN2 (ficolin 2)
- FGFR3 (fibroblast growth factor receptor 3)
- FLJ45983
- FZD10 (frizzled class receptor 10)
- FZD10-AS1 (FZD10 antisense RNA 1)
- GJB6 (gap junction protein beta 6)
- GKN1 (gastrokine 1)
- GRK4 (G protein-coupled receptor kinase 4)
- HOXD12 (homeobox D12)
- HSF2BP (heat shock transcription factor 2 binding protein)
- ITGB4 (integrin subunit beta 4)
- IVL (involucrin)
- KCNJ15 (potassium inwardly rectifying channel subfamily J member 15)
- KRT1 (keratin 1)
- KRT13 (keratin 13)
- KRT4 (keratin 4)
- KRT5 (keratin 5)
- KRT77 (keratin 77)
- LLGL1 (LLGL scribble cell polarity complex component 1)
- LOC100505664
- LOC100505709
- LOC100506767
- LOC100506769
- LOC100507164
- LOC441869
- LOC728978
- LY6D (lymphocyte antigen 6 family member D)
- LYPD3 (LY6/PLAUR domain containing 3)
- MAPK7 (mitogen-activated protein kinase 7)
- MB (myoglobin)
- MDFI (MyoD family inhibitor)
- MGC15705
- MIEF2 (mitochondrial elongation factor 2)
- MMRN2 (multimerin 2)
- MPRIP (myosin phosphatase Rho interacting protein)
- MTUS2 (microtubule associated scaffold protein 2)
- MVK (mevalonate kinase)
- NIPAL4 (NIPA like domain containing 4)
- NRG4 (neuregulin 4)
- OLR1 (oxidized low density lipoprotein receptor 1)
- OSBP2 (oxysterol binding protein 2)
- OXGR1 (oxoglutarate receptor 1)
- PARD6G (par-6 family cell polarity regulator gamma)
- PDE6C (phosphodiesterase 6C)
- PGLYRP4 (peptidoglycan recognition protein 4)
- PKP1 (plakophilin 1)
- PLA2G2F (phospholipase A2 group IIF)
- POU2AF2 (POU class 2 homeobox associating factor 2)
- PRB4 (proline rich protein BstNI subfamily 4)
- PROM2 (prominin 2)
- RHBG (Rh family B glycoprotein)
- SH3BP1 (SH3 domain binding protein 1)
- SLC1A6 (solute carrier family 1 member 6)
- SLC2A9 (solute carrier family 2 member 9)
- SLC39A2 (solute carrier family 39 member 2)
- SNCG (synuclein gamma)
- SPATA25 (spermatogenesis associated 25)
- SPRR3 (small proline rich protein 3)
- SRC (SRC proto-oncogene, non-receptor tyrosine kinase)
- SREBF1 (sterol regulatory element binding transcription factor 1)
- SRRM3 (serine/arginine repetitive matrix 3)
- TACC3 (transforming acidic coiled-coil containing protein 3)
- TGM5 (transglutaminase 5)
- THEM6 (thioesterase superfamily member 6)
- TMEM129 (transmembrane protein 129, E3 ubiquitin ligase)
- TNP2 (transition protein 2)
- TOM1L2 (target of myb1 like 2 membrane trafficking protein)
- TPRXL (tetrapeptide repeat homeobox like (pseudogene))
- TSSK2 (testis specific serine kinase 2)
- TTC22 (tetratricopeptide repeat domain 22)
- UPK1A (uroplakin 1A)
- UPK1B (uroplakin 1B)
- UPK2 (uroplakin 2)
- UPK3B (uroplakin 3B)
- VILL (villin like)
- VSIG2 (V-set and immunoglobulin domain containing 2)
- VWA1 (von Willebrand factor A domain containing 1)
- WNT11 (Wnt family member 11)
- ZNF219 (zinc finger protein 219)
- ZNF836 (zinc finger protein 836)
- ZNF846 (zinc finger protein 846)

Gene list: RT112 URINARY TRACT
